HOXA7 (homeobox A7)
Homo sapiens, ChEA3 tissue library, prostate

Content: genes co-expressed with the factor in samples of this tissue

Co-expressed genes (300):
HOXA6, CALHM6, KCNE5, XXBAC-BPG181B23.6, MTTP, RPSAP41, TRIM26BP, HCG22, GPR146, RPL23AP1, ADAD2, CCDC192, PA2G4P4, IFITM4P, RP11-145E5.5, HCG27, SULT1A2, TRBV27, ABHD16A, PRSS51, DEFB109A, RP4-777O23.3, GS1-259H13.13, SAA2-SAA4, CDX1,
HOXB4, ALPP, CASP8AP2, MRPL42P4, CCL27, NUP210P3, TSTD3P, TRIL, TRGV2, RP11-119D9.4, CHMP4A, AP002884.2, TSSK1B, RP11-212P7.1, ANKFN1, DFFBP1, AC073135.8, CICP6, PFN1P3, AC093724.2, MICE, ABCB1, LGR5, TMEM247, RP4-614O4.11,
CTD-2313N18.7, LDC1P, RP13-33H18.1, DEFB109D, SPDYE18, PYY2, TRGV8, CYP4F25P, MRPS31P4, RP11-113C12.4, EEF1DP2, RP11-404P21.9, ENPP7P4, RP11-392E22.5, PPP1R2P1, REP15, RP11-64D22.5, CICP4, CSH1, ZNF705A, SMIM2, AC090774.2, PARP4P3, ZCCHC18, CHST4,
FAM238B, RP11-343C2.7, GLUD1P6, AC007228.8, RP11-506K19.1, RP11-727A23.1, RP11-15B24.3, RP11-586K12.13, AC025263.3, REG3A, AC055876.1, WFIKKN2, OR5AH1P, ALPI, CSH2, OR2A1, OR7E12P, OR6E1P, MGAM2, RP11-433C9.3, HCG9P5, IGKJ2, DEFB131A, CTD-2547E10.6, RP11-192I24.1,
AGAP13P, XX-FW81066F1.2, RP11-481L19.3, RP11-303G3.6, RP11-236F9.2, RP11-1221G12.2, AC010642.2, SIGLEC22P, ESRRAP2, C6orf47, RP11-215A19.2, RP5-937E21.8, ZNF705EP, RAB40AL, CTD-2285G11.1, VPS11, FAM238A, RP11-536C10.20, CTD-2104P17.1, IDI2, RP11-382B18.5, OR8T1P, AC005779.2, OR2A4, RP1-172N19.1,
AC004381.8, UPK1A, IGKJ1, RP11-81A22.5, IDSP1, RP11-605P22.1, BMS1P21, GPR79P, RP11-403P17.5, DEFB109B, RP11-157L3.6, INHCAP, ARSLP1, RPL13P6, RP11-77K12.5, TCAF2P1, RBMY2BP, BPIFB9P, TSLP, SIGLEC6, GOLGA8M, MRPL35P3, PGA5, AC023908.1, ZBTB45P1,
SIGLEC17P, AC093063.2, PTCHD3P1, LINC03124, CLDN34, IL21, CSPG4P5, RP11-123K3.4, SULT1A3, RP13-228J13.10, RP11-697N18.3, RP11-844P9.2, RP11-551L14.8, RP13-210D15.4, RP11-23J9.6, WEE2, TBC1D26, BMS1P7, GS1-600G8.4, RP11-403I13.4, RP11-407P15.1, PTP4A1P6, RP11-1223D19.1, RP11-141C7.5, CAPN3,
RP11-166N6.3, MIPEPP3, FAM74A3, RP11-100G15.10, HSFY2, SAPCD1, RPL23AP51, CTC-250P20.2, RP11-193F5.4, GOLGA2P2Y, C5orf67, GPAA1P1, HAND2, ANKRD62P1, TCP10L, RP11-508N22.9, AP005242.1, RP11-795F19.5, RP11-402G3.5, ULK4P1, CTD-2649C14.1, CADM3, LINC00674, RP1-37E16.12, CYP4F24P,
ENPP7P1, RP11-23J9.7, GAPDHS, UBE2Q2P6, NRN1L, RP11-474N8.9, ATE1OSP, AL365273.1, GS1-124K5.8, NINJ2, NLRP3P1, DMBT1, PCBP2P1, AC092835.2, SPTLC1P1, CYP4A26P, ENDOU, RP11-369J21.13, RP11-342A23.1, FAM86FP, ANTXRLP1, OR5BT1P, KLF17P2, TRGV1, RP11-885B4.2,
RP11-182J1.14, GOLGA8O, AC009120.3, CTXN2, PPP1R2P4, RP11-536C10.12, RP11-214K3.25, RP11-727A23.8, RP11-260N14.1, RP11-141C7.2, BCRP7, TRDC, ADGRG3, ENPP7P7, RP4-809F18.1, RP11-756A22.7, UBE2Q2P11, RP11-343C2.9, RP11-73B2.6, ENPP7P3, SMURF2P1, NUDT7, PCBP2, HMGB3P20, TEX21P,
FAM187B2P, OR7E101P, RP11-402G3.3, TRGV5, ATXN3L, BMS1P3, ADH1A, TSSK2, PGBD4P3, PDE4DIPP4, NCOR1P1, ZNF512, UBE2Q2P16, OR9K1P, IFNWP19, RP11-453E17.3, RP13-210D15.9, AC108938.5, AC016582.2, KRT8P47, RPL23AP53, SLC38A3, C3orf85, CCDC33, KIAA0040,
OR2A42, TZMP1, CDRT15, RP11-55J15.2, RP11-403F21.4, UBE2L4, NME2P1, RP11-98L5.5, FAM86KP, FGF10, FIGNL2, THSD1, DASS-23B5.1, ULK4P2, SRA1, CHSY3, SPINK7, PKD1L3, RP11-69H7.2, CTD-2666L21.1, LILRA4, FOXC2, RP3-370M22.8, RP11-741G21.1, RFPL1
